GO term: negative regulation of actin filament severing
Species: Gallus gallus
Database: Gene Ontology annotations
Description: Any process that stops, prevents or reduces the frequency, rate or extent of actin filament severing.
Identifier: GO:1903919
Synonyms: down regulation of actin filament severing; down regulation of F-actin severing; down-regulation of actin filament severing; down-regulation of F-actin severing; downregulation of actin filament severing; downregulation of F-actin severing
Parent terms: is a negative regulation of cellular process; is a regulation of actin filament severing
Regulates: negatively regulates actin filament severing
Aspect: biological process
Evidence codes: IEA electronic annotation

Genes annotated directly (1):
- MYH9 (myosin, heavy chain 9, non-muscle): involved in, IEA
